Organism: Macaca mulatta
Source: Gene Ontology annotations
Aspect: cellular component
Evidence codes: IBA biological aspect of ancestor; IEA electronic annotation

Genes annotated directly (5):
- MYD88 (MYD88 innate immune signal transduction adaptor): is active in, IEA
- TIRAP (TIR domain containing adaptor protein): is active in, IEA
- JAK1 (Janus kinase 1): located in, IEA | is active in, IEA
- PLEKHA4 (pleckstrin homology domain containing A4): is active in, IBA | located in, IEA
- JAK2 (Janus kinase 2): located in, IEA | is active in, IEA

Genes annotated directly: located in, IEA (4):
- JAK3 (Janus kinase 3)
- LOC114669853
- TGM3 (transglutaminase 3)
- TYK2 (tyrosine kinase 2)

Further genes annotated to more specific terms (35):
GNB1, GNG7, GNAT1, GNGT2, GNG11, DACT3, GNG5, GNB2, GNAL, GNG2, GNAI1, GNB4, GNB5, GNAI2, GNA15, GNG4, GNGT1, GNA11, GNAZ, DNAJC25, GNG13, GNG12, GPR88, GNA12, GNG10,
GNG3, GNAQ, GNB3, GNAO1, GNAT3, GNAI3, GNAT2, GNA13, LOC694289, GNA14

GO term: extrinsic component of cytoplasmic side of plasma membrane
The component of a plasma membrane consisting of gene products and protein complexes that are loosely bound to its cytoplasmic surface, but not integrated into the hydrophobic region.
Identifier: GO:0031234
Synonyms: extrinsic to internal leaflet of plasma membrane; extrinsic to internal side of plasma membrane
Parent terms: is a extrinsic component of plasma membrane; part of cytoplasmic side of plasma membrane
Child terms with annotated genes: heterotrimeric G-protein complex (35)
